Relations of Homo sapiens SMAP2 in curated interaction databases, through Pathway Commons

SMAP2 interacts with AGFG1 (BioGRID) [PMID 29395067]; AGO1 (BioGRID) [PMID 29395067]; AGO2 (BioGRID) [PMID 29395067]; AHCY (BioGRID) [PMID 29395067]; ALG13 (BioGRID) [PMID 29395067]; ANKRD40 (BioGRID) [PMID 29395067]; AP1B1 (BioGRID) [PMID 29395067]; AP1G1 (BioGRID) [PMID 29395067]; AP2A1 (BioGRID) [PMID 29395067]; AP2B1 (BioGRID) [PMID 29395067, 34079125]; AP4E1 (BioGRID) [PMID 29395067]; AQP3 (BioGRID) [PMID 33961781]; ARF3 (BioGRID) [PMID 35844135]; ARF4 (BioGRID) [PMID 35844135]; ARHGAP18 (BioGRID) [PMID 35271311]; ATG9A (BioGRID) [PMID 34369648]; ATXN2 (BioGRID) [PMID 29395067]; BAG2 (BioGRID) [PMID 33961781]; BHLHE40 (IntAct/BioGRID) [PMID 32296183]; BMP2K (BioGRID) [PMID 29395067]; C1orf226 (BioGRID) [PMID 29395067]; C1orf94 (IntAct/BioGRID) [PMID 25416956]; CCDC6 (BioGRID) [PMID 35384245]; CCNF (BioGRID) [PMID 36114006]; CCT2 (BioGRID) [PMID 29395067].
SMAP2 interacts with CCT3 (BioGRID) [PMID 29395067]; CCT4 (BioGRID) [PMID 29395067]; CCT5 (BioGRID) [PMID 29395067]; CCT6A (BioGRID) [PMID 29395067]; CCT7 (BioGRID) [PMID 29395067]; CDIPT (IntAct/BioGRID) [PMID 28514442, 33961781]; CELF1 (BioGRID) [PMID 29395067]; CELF5 (IntAct/BioGRID) [PMID 28514442, 33961781]; CEP170 (IntAct/BioGRID) [PMID 26638075]; CEP85 (BioGRID) [PMID 29395067]; CFTR (IntAct) [PMID 36012204]; CLINT1 (IntAct/BioGRID) [PMID 28514442, 29395067, 33961781]; CLTA (BioGRID) [PMID 34079125]; CLTB (BioGRID) [PMID 34079125]; CNOT1 (BioGRID) [PMID 29395067]; CNOT9 (BioGRID) [PMID 29395067]; CNTROB (IntAct/BioGRID) [PMID 26638075]; CPEB1 (IntAct/BioGRID) [PMID 35140242]; CPEB4 (BioGRID) [PMID 29395067]; CRX (IntAct/BioGRID) [PMID 32296183]; CRYZ (BioGRID) [PMID 26344197]; DAB1 (IntAct/BioGRID) [PMID 25416956]; DAB2 (BioGRID) [PMID 29395067]; DAZAP2 (IntAct/BioGRID) [PMID 21516116, 25416956, 32296183]; DAZL (BioGRID) [PMID 29395067].
SMAP2 interacts with DDX6 (BioGRID) [PMID 29395067]; DNAJC6 (BioGRID) [PMID 33957083]; DPCD (BioGRID) [PMID 29395067]; EBAG9 (BioGRID) [PMID 34079125]; EGFR (IntAct/BioGRID) [PMID 35384245]; EIF4ENIF1 (BioGRID) [PMID 29395067]; EPHA5 (IntAct/BioGRID) [PMID 35384245]; EPN2 (BioGRID) [PMID 29395067]; ESRP2 (BioGRID) [PMID 29395067]; FAM168A (IntAct/BioGRID) [PMID 25416956]; FBRSL1 (BioGRID) [PMID 29395067]; FGFR1 (IntAct/BioGRID) [PMID 35384245]; FGFR2 (IntAct/BioGRID) [PMID 35384245]; FGFR4 (IntAct/BioGRID) [PMID 35384245]; FN1 (IntAct/BioGRID) [PMID 19738201]; FSCN1 (BioGRID) [PMID 35831314]; FUBP3 (BioGRID) [PMID 29395067]; FURIN (BioGRID) [PMID 34709727]; G3BP1 (BioGRID) [PMID 29395067]; GAK (BioGRID) [PMID 29395067]; GARRE1 (BioGRID) [PMID 29395067]; GGA1 (BioGRID) [PMID 29395067]; GGA2 (BioGRID) [PMID 29395067]; GGA3 (BioGRID) [PMID 29395067]; GJD3 (BioGRID) [PMID 34079125].
SMAP2 interacts with GTSE1 (IntAct/BioGRID) [PMID 26496610]; HELZ (BioGRID) [PMID 29395067]; HGS (BioGRID) [PMID 29395067]; HIP1 (BioGRID) [PMID 29395067]; HSPA1A (BioGRID) [PMID 33961781]; HSPA1B (BioGRID) [PMID 33961781]; HSPA7 (BioGRID) [PMID 33961781]; IFITM1 (BioGRID) [PMID 34709727]; IFITM3 (BioGRID) [PMID 34709727]; ITSN1 (BioGRID) [PMID 29395067]; KRTAP6-2 (IntAct/BioGRID) [PMID 32296183]; LAMP2 (BioGRID) [PMID 34079125]; LAMP3 (BioGRID) [PMID 34079125]; LAMTOR1 (BioGRID) [PMID 34079125]; LARP4 (BioGRID) [PMID 29395067]; LARP4B (BioGRID) [PMID 29395067]; LSM12 (BioGRID) [PMID 29395067]; MAGED1 (IntAct/BioGRID) [PMID 25416956, 32296183]; MARF1 (BioGRID) [PMID 29395067]; MCRIP1 (BioGRID) [PMID 29395067]; MCRIP2 (BioGRID) [PMID 29395067]; MEX3B (BioGRID) [PMID 29395067]; MFSD11 (IntAct/BioGRID) [PMID 28514442]; MFSD4A (IntAct/BioGRID) [PMID 28514442, 33961781]; MIA3 (BioGRID) [PMID 29395067].
SMAP2 interacts with MSX2 (IntAct/BioGRID) [PMID 32296183]; N4BP2 (BioGRID) [PMID 29395067]; NOS1AP (BioGRID) [PMID 29395067]; NOTCH2 (BioGRID) [PMID 29395067]; NUMB (BioGRID) [PMID 29395067]; NUMBL (BioGRID) [PMID 29395067]; OCRL (IntAct) [PMID 25107275]; OTUD4 (BioGRID) [PMID 29395067]; PABPC1 (BioGRID) [PMID 29395067]; PCM1 (BioGRID) [PMID 35384245]; PEG10 (BioGRID) [PMID 29395067]; PFDN1 (BioGRID) [PMID 29395067]; PFDN2 (BioGRID) [PMID 29395067]; PFDN5 (BioGRID) [PMID 29395067]; PICALM (BioGRID) [PMID 29395067]; PIK3C2A (BioGRID) [PMID 29395067]; PRKN (BioGRID) [PMID 35256949]; PRRC2A (BioGRID) [PMID 29395067]; PRRC2B (BioGRID) [PMID 29395067]; PRRC2C (BioGRID) [PMID 29395067]; PTPN23 (BioGRID) [PMID 29395067]; PUM1 (BioGRID) [PMID 29395067]; PUM2 (BioGRID) [PMID 29395067]; R3HDM1 (BioGRID) [PMID 29395067]; R3HDM2 (BioGRID) [PMID 29395067].
SMAP2 interacts with RAB11A (BioGRID) [PMID 34079125]; RAB4A (BioGRID) [PMID 34079125]; RBM47 (BioGRID) [PMID 29395067]; RBMS1 (IntAct/BioGRID) [PMID 27173435, 29395067]; RBMS2 (BioGRID) [PMID 29395067]; RC3H1 (BioGRID) [PMID 29395067]; RC3H2 (BioGRID) [PMID 29395067]; RET (IntAct/BioGRID) [PMID 35384245]; RHOA (BioGRID) [PMID 35271311]; RIGI (BioGRID) [PMID 32513696]; RNF214 (BioGRID) [PMID 29395067]; ROR2 (IntAct/BioGRID) [PMID 35384245]; RUVBL1 (BioGRID) [PMID 29395067]; RUVBL2 (BioGRID) [PMID 29395067]; SCYL2 (BioGRID) [PMID 29395067]; SEC16A (BioGRID) [PMID 29395067]; SEC23B (BioGRID) [PMID 29395067]; SEC24B (BioGRID) [PMID 29395067]; SLC22A12 (IntAct/BioGRID) [PMID 28514442, 33961781]; SLC22A4 (BioGRID) [PMID 33961781]; SLC25A11 (IntAct/BioGRID) [PMID 26186194, 28514442, 33961781]; SLC2A12 (IntAct/BioGRID) [PMID 28514442]; SLC2A14 (IntAct/BioGRID) [PMID 28514442, 33961781]; SLC2A4 (IntAct/BioGRID) [PMID 26186194, 28514442, 33961781]; SLC5A8 (IntAct/BioGRID) [PMID 28514442].
SMAP2 interacts with SMAD9 (IntAct/BioGRID) [PMID 27173435]; SMAP1 (IntAct/BioGRID) [PMID 29395067, 32296183]; SMG5 (BioGRID) [PMID 29395067]; SMG7 (BioGRID) [PMID 29395067]; STAMBPL1 (IntAct/BioGRID) [PMID 28514442]; STAU1 (BioGRID) [PMID 36232890]; STX6 (BioGRID) [PMID 34079125]; STX7 (BioGRID) [PMID 34079125]; SYNJ1 (BioGRID) [PMID 29395067]; SYNRG (BioGRID) [PMID 29395067]; SYVN1 (BioGRID) [PMID 31056421]; TAGLN (BioGRID) [PMID 35831314]; TCP1 (BioGRID) [PMID 29395067]; TDRD3 (BioGRID) [PMID 29395067]; TENT5B (IntAct/BioGRID) [PMID 32296183]; TFRC (BioGRID) [PMID 34709727]; TGOLN2 (IntAct/BioGRID) [PMID 29568061]; TMEM17 (IntAct/BioGRID) [PMID 26638075]; TMEM45B (BioGRID) [PMID 33961781]; TNRC6B (BioGRID) [PMID 29395067]; TNRC6C (BioGRID) [PMID 29395067]; TOP3B (BioGRID) [PMID 29395067]; TRIM67 (BioGRID) [PMID 36215168]; TUT4 (BioGRID) [PMID 29395067]; UBAP2 (BioGRID) [PMID 29395067].
SMAP2 interacts with UBAP2L (BioGRID) [PMID 29395067]; UBQLN2 (BioGRID) [PMID 33277362]; UNK (BioGRID) [PMID 29395067]; UPF1 (BioGRID) [PMID 29395067]; VBP1 (BioGRID) [PMID 29395067]; VCAM1 (BioGRID) [PMID 19738201]; XPO1 (BioGRID) [PMID 26673895]; YTHDF1 (BioGRID) [PMID 29395067]; YTHDF2 (BioGRID) [PMID 29395067]; YTHDF3 (BioGRID) [PMID 29395067]; YWHAG (IntAct/BioGRID) [PMID 36931259]; YWHAH (IntAct/BioGRID) [PMID 36931259]; ZC3H7A (BioGRID) [PMID 29395067]; ZFP36 (BioGRID) [PMID 29395067]; ZNF143 (IntAct/BioGRID) [PMID 27173435].